# Reactive microglia, Frontal cortex

Organism: Mus musculus
Source: singleCellBase
Tissue: Frontal cortex

Markers, PMID 31606247 (1):
- Il1a (interleukin 1 alpha)

Papers: Recapitulation and Reversal of Schizophrenia-Related Phenotypes in Setd1a-Deficient Mouse
